Organism: Homo sapiens
Source: Rat Genome Database Pathway Ontology annotations
Evidence codes: TAS traceable author statement

Genes annotated directly (6):
- CHRM1 (cholinergic receptor muscarinic 1): TAS PMID:23841840
- CHRM3 (cholinergic receptor muscarinic 3): TAS PMID:23841840
- CHRM5 (cholinergic receptor muscarinic 5): TAS PMID:23841840
- GNA11 (G protein subunit alpha 11): TAS PMID:23759942
- GNA14 (G protein subunit alpha 14): TAS PMID:23759942
- GNAQ (G protein subunit alpha q): TAS PMID:23759942

Pathway: acetylcholine signaling pathway via muscarinic acetylcholine receptors engaging G alphaq protein family
Acetylcholine signaling via receptor type M1, M3 and M5 primarily engages G alphaq protein family resulting in activation of phospholipase C and mobilization of intracellular calcium. The receptors are expressed in various areas of the brain and the cell membrane of effector tissues.
Identifier: PW:0000855
Parent terms: is a acetylcholine signaling pathway via muscarinic acetylcholine receptor
